Organism: Homo sapiens
Source: Enrichr library lncHUB lncRNA Co-Expression
Set type: genes whose expression correlates most with the named gene across public RNA-seq samples
Resource: https://amp.pharm.mssm.edu/lnchub/

Genes (100):
- AGO3 (argonaute RISC catalytic component 3)
- ANKAR (ankyrin and armadillo repeat containing)
- ANKRD36 (ankyrin repeat domain 36)
- ANKRD36B (ankyrin repeat domain 36B)
- ANKRD44 (ankyrin repeat domain 44)
- ANKRD61 (ankyrin repeat domain 61)
- ARID1B (AT-rich interaction domain 1B)
- ARL17A (ARF like GTPase 17A)
- ARL17B (ARF like GTPase 17B)
- ATAD2B (ATPase family AAA domain containing 2B)
- ATAD5 (ATPase family AAA domain containing 5)
- ATXN3 (ataxin 3)
- BAZ2B (bromodomain adjacent to zinc finger domain 2B)
- BDP1 (BDP1 general transcription factor IIIB subunit)
- BIRC6 (baculoviral IAP repeat containing 6)
- BRWD1 (bromodomain and WD repeat domain containing 1)
- BTBD18 (BTB domain containing 18)
- C11orf65 (chromosome 11 open reading frame 65)
- C6orf163 (chromosome 6 open reading frame 163)
- CCDC200 (coiled-coil domain containing 200)
- CD160 (CD160 molecule)
- CHD9 (chromodomain helicase DNA binding protein 9)
- EBLN2 (endogenous Bornavirus like nucleoprotein 2)
- GCNT7 (glucosaminyl (N-acetyl) transferase family member 7)
- GDAP2 (ganglioside induced differentiation associated protein 2)
- GPR52 (G protein-coupled receptor 52)
- HELB (DNA helicase B)
- HELZ (helicase with zinc finger)
- HYCC2 (hyccin PI4KA lipid kinase complex subunit 2)
- INO80D (INO80 complex subunit D)
- KMT2C (lysine methyltransferase 2C)
- LCOR (ligand dependent nuclear receptor corepressor)
- LRRC37A (leucine rich repeat containing 37A)
- MAP3K2 (mitogen-activated protein kinase kinase kinase 2)
- MGA (MAX dimerization protein MGA)
- MIS18BP1 (MIS18 binding protein 1)
- MPHOSPH9 (M-phase phosphoprotein 9)
- MYSM1 (Myb like, SWIRM and MPN domains 1)
- N4BP2L2 (NEDD4 binding protein 2 like 2)
- NKTR (natural killer cell triggering receptor)
- NPIPB9 (nuclear pore complex interacting protein family member B9)
- NUFIP2 (nuclear FMR1 interacting protein 2)
- NUTM2G (NUT family member 2G)
- OCLM
- PHC3 (polyhomeotic homolog 3)
- PHIP (PHIP subunit of CUL4-Ring ligase complex)
- PIKFYVE (phosphoinositide kinase, FYVE-type zinc finger containing)
- POU2F1 (POU class 2 homeobox 1)
- POU5F2 (POU domain class 5, transcription factor 2)
- PROX2 (prospero homeobox 2)
- PUS7L (pseudouridine synthase 7 like)
- RC3H1 (ring finger and CCCH-type domains 1)
- RIF1 (replication timing regulatory factor 1)
- SHPRH (SNF2 histone linker PHD RING helicase)
- SLC60A2 (solute carrier family 60 member 2)
- SMG1 (SMG1 nonsense mediated mRNA decay associated PI3K related kinase)
- SPATA31G1 (SPATA31 subfamily G member 1)
- SPDYE1 (speedy/RINGO cell cycle regulator family member E1)
- SPDYE16 (speedy/RINGO cell cycle regulator family member E16)
- SPDYE2 (speedy/RINGO cell cycle regulator family member E2)
- SPDYE2B (speedy/RINGO cell cycle regulator family member E2B)
- SPDYE5 (speedy/RINGO cell cycle regulator family member E5)
- SPDYE6 (speedy/RINGO cell cycle regulator family member E6)
- SPDYE9 (speedy/RINGO cell cycle regulator family member E9)
- SREK1 (splicing regulatory glutamic acid and lysine rich protein 1)
- SUMO4 (small ubiquitin like modifier 4)
- TAS2R13 (taste 2 receptor member 13)
- TAS2R19 (taste 2 receptor member 19)
- TAS2R20 (taste 2 receptor member 20)
- TAS2R30 (taste 2 receptor member 30)
- TAS2R31 (taste 2 receptor member 31)
- TAS2R4 (taste 2 receptor member 4)
- TAS2R43 (taste 2 receptor member 43)
- TAS2R46 (taste 2 receptor member 46)
- TAS2R50 (taste 2 receptor member 50)
- TET2 (tet methylcytosine dioxygenase 2)
- TMPPE (transmembrane protein with metallophosphoesterase domain)
- TNRC6B (trinucleotide repeat containing adaptor 6B)
- TSSK4 (testis specific serine kinase 4)
- TYW5 (tRNA-yW synthesizing protein 5)
- UBN2 (ubinuclein 2)
- USP34 (ubiquitin specific peptidase 34)
- USP45 (ubiquitin specific peptidase 45)
- VPS13B (vacuolar protein sorting 13 homolog B)
- VPS13C (vacuolar protein sorting 13 homolog C)
- WDPCP (WD repeat containing planar cell polarity effector)
- ZBTB37 (zinc finger and BTB domain containing 37)
- ZMYM6 (zinc finger MYM-type containing 6)
- ZNF124 (zinc finger protein 124)
- ZNF141 (zinc finger protein 141)
- ZNF207 (zinc finger protein 207)
- ZNF292 (zinc finger protein 292)
- ZNF451 (zinc finger protein 451)
- ZNF460 (zinc finger protein 460)
- ZNF518A (zinc finger protein 518A)
- ZNF66 (zinc finger protein 66)
- ZNF782 (zinc finger protein 782)
- ZNF808 (zinc finger protein 808)
- ZNF81 (zinc finger protein 81)
- ZNF852 (zinc finger protein 852)

Gene list: BIRC6-AS1
